TOR1AIP2 (Homo sapiens): relations recorded in MSigDB transcription factor motif sets

TOR1AIP2 has its expression controlled by ESR1; MECOM; NKX2-1.